# FAM60A

Organism: Homo sapiens
Source: Harmonizome dataset Pathway Commons Protein-Protein Interactions
Set type: interacting protein
Association: protein-protein associations from low-throughput or high-throughput protein-protein interaction data
Measurement: association by data aggregation

family with sequence similarity 60, member A.  (NCBI Entrez Gene Database, 58516)

Genes (99):
- ZNF217 (zinc finger protein 217)
- MBD3 (methyl-CpG binding domain protein 3)
- SUDS3 (SIN3A corepressor complex component SDS3)
- ZMYM3 (zinc finger MYM-type containing 3)
- MTA3 (metastasis associated 1 family member 3)
- MIER2 (MIER family member 2)
- DNTTIP1 (deoxynucleotidyltransferase terminal interacting protein 1)
- MTA1 (metastasis associated 1)
- PFDN2 (prefoldin subunit 2)
- GATAD2B (GATA zinc finger domain containing 2B)
- ELAVL1 (ELAV like RNA binding protein 1)
- RBBP4 (RB binding protein 4, chromatin remodeling factor)
- IDH2 (isocitrate dehydrogenase (NADP(+)) 2)
- TBL1XR1 (TBL1X/Y related 1)
- NMI (N-myc and STAT interactor)
- PHF21A (PHD finger protein 21A)
- UBC (ubiquitin C)
- TNRC18 (trinucleotide repeat containing 18)
- SAP30L (SAP30 like)
- MIDEAS (mitotic deacetylase associated SANT domain protein)
- RNF2 (ring finger protein 2)
- PHF12 (PHD finger protein 12)
- GATAD1 (GATA zinc finger domain containing 1)
- RBBP7 (RB binding protein 7, chromatin remodeling factor)
- RB1 (RB transcriptional corepressor 1)
- KDM5A (lysine demethylase 5A)
- HECW2 (HECT, C2 and WW domain containing E3 ubiquitin protein ligase 2)
- RCOR1 (REST corepressor 1)
- GSE1 (Gse1 coiled-coil protein)
- CSNK2B (casein kinase 2 beta)
- ING1 (inhibitor of growth family member 1)
- EHMT2 (euchromatic histone lysine methyltransferase 2)
- ARID4B (AT-rich interaction domain 4B)
- SIN3A (SIN3 transcription regulator family member A)
- NRF1 (nuclear respiratory factor 1)
- ZBTB2 (zinc finger and BTB domain containing 2)
- VBP1 (VHL binding protein 1)
- PFDN6 (prefoldin subunit 6)
- BEND3 (BEN domain containing 3)
- SAP30 (Sin3A associated protein 30)
- ZNF516 (zinc finger protein 516)
- CTBP1 (C-terminal binding protein 1)
- HDAC2 (histone deacetylase 2)
- PWWP2A (PWWP domain containing 2A)
- RCOR2 (REST corepressor 2)
- CDYL (chromodomain Y like)
- KPNA3 (karyopherin subunit alpha 3)
- CSNK2A1 (casein kinase 2 alpha 1)
- TRMT61A (tRNA methyltransferase 61A)
- EMSY (EMSY transcriptional repressor, BRCA2 interacting)
- ING2 (inhibitor of growth family member 2)
- ESD (esterase D)
- SIN3B (SIN3 transcription regulator family member B)
- RERE (arginine-glutamic acid dipeptide repeats)
- RCOR3 (REST corepressor 3)
- KPNA4 (karyopherin subunit alpha 4)
- ZNF827 (zinc finger protein 827)
- MAX (MYC associated transcriptional regulator X)
- CHD3 (chromodomain helicase DNA binding protein 3)
- MIER3 (MIER family member 3)
- KPNA1 (karyopherin subunit alpha 1)
- ARID4A (AT-rich interaction domain 4A)
- HMG20A (high mobility group 20A)
- ARID5B (AT-rich interaction domain 5B)
- ZNF687 (zinc finger protein 687)
- ZNF521 (zinc finger protein 521)
- ZNF592 (zinc finger protein 592)
- MTA2 (metastasis associated 1 family member 2)
- IKZF1 (IKAROS family zinc finger 1)
- IKZF2 (IKAROS family zinc finger 2)
- PFDN5 (prefoldin subunit 5)
- GTPBP3 (GTP binding protein 3, mitochondrial)
- CHD4 (chromodomain helicase DNA binding protein 4)
- GATAD2A (GATA zinc finger domain containing 2A)
- BCL11B (BCL11 transcription factor B)
- BBX (BBX high mobility group box domain containing)
- SAP130 (Sin3A associated protein 130)
- CDK2AP1 (cyclin dependent kinase 2 associated protein 1)
- KDM1A (lysine demethylase 1A)
- ZMYND8 (zinc finger MYND-type containing 8)
- ZNF609 (zinc finger protein 609)
- ZNF512B (zinc finger protein 512B)
- HDAC1 (histone deacetylase 1)
- RREB1 (ras responsive element binding protein 1)
- BRMS1L (BRMS1 like transcriptional repressor)
- KPNA6 (karyopherin subunit alpha 6)
- ADH5 (alcohol dehydrogenase 5 (class III), chi polypeptide)
- WDR5 (WD repeat domain 5)
- TRERF1 (transcriptional regulating factor 1)
- ZMYM2 (zinc finger MYM-type containing 2)
- HMG20B (high mobility group 20B)
- TAF1 (TATA-box binding protein associated factor 1)
- ADNP (activity dependent neuroprotector homeobox)
- HDIP1 (HDAC and MIER1 interacting protein 1)
- MBD2 (methyl-CpG binding domain protein 2)
- ACADM (acyl-CoA dehydrogenase medium chain)
- MIER1 (MIER1 transcriptional regulator)
- BCL11A (BCL11 transcription factor A)
- BRMS1 (BRMS1 transcriptional repressor and anoikis regulator)

Link: http://www.ncbi.nlm.nih.gov/gene/58516
